# AT5G47390 binding targets (part 2 of 2)

Organism: Arabidopsis thaliana
Source: Plant Cistrome DAP-seq (O'Malley et al. 2016)
Assay: DAP-seq on native, methylated leaf genomic DNA
Peaks: 17465
Target rule: peak summit from 1,000 bp upstream to 200 bp downstream of the gene start

Genes with a peak near their start, continued:
SOS5, GAE6, CHX21, AT4G12450, AT5G54580, SCL1, AT5G16120, P4H5, AL4, FRO5, RTFL16, AT3G62940, AT3G29270, AT3G16330, AT4G09760, AT2G06906, AT5G59330, AT5G60320, AT3G03150, GLTP1, PRR1, LBD37, AT5G52160, AT5G64180, AT2G15029,
AT4G01960, ATERDJ2A, AT3G46960, AT1G15830, AT3G17070, ACHT5, AT2G22650, SPL14, AT3G02560, BGLU21, AT1G61165, AT3G46666, AT4G38670, AT5G62770, AT5G12110, AT1G07135, FRO1, AT3G01890, AT1G52342, AT3G52060, COPT4, FTSH12, BHLH101, ML1, AT2G29300,
AT3G09860, AKR2, AT2G05970, GalAK, ZAT7, AT4G07390, AT5G65166, AT3G63040, HB31, AT5G47480, AT2G19290, AT1G78180, NF-YB4, AT2G37000, AT5G62340, Hsp89.1, LACS4, AT5G37000, AT3G06640, UMAMIT10, AT3G22250, UMAMIT46, J11, SIS, PRP3,
AT5G11070, AT4G12870, KRP2, AT2G18750, AT5G22120, BRX-LIKE3, AT2G03310, AT1G15470, AT3G08740, HAT2, AT2G16250, TET15, CYP76C6, AT5G02021, NFU1, AT5G11710, DYL1, CLC-F, AT1G61970, EXL4, AT1G22120, M10, AT1G01225, LAZ5, AT1G47497,
NTMC2T6.2, ROPGEF9, AT3G06160, NF-YC11, FIP1, AT3G10180, AT5G39080, AT1G31990, AT3G12470, AT3G61920, AT5G14470, AT5G67170, AT5G19950, PBE1, CASP1, AT1G14205, AGL41, AT1G55650, NF-YC7, AT4G36390, AT5G61970, CIPK1, AT3G50620, ARAD1, AT3G60650,
AT3G24255, AT1G08210, AT2G37230, AT4G10730, ZFN1, AT1G23230, AT3G29050, AATP1, AT2G41930, AT5G59080, AT3G01316, HDG11, AT4G16355, AT5G42460, MIR825, AT1G16310, AT1G57775, MES7, AT5G23840, REV3, FOLK, AT3G04525, AT1G45100, AT3G57470, PSAH-1,
AT1G36350, LAP5, ASP5, AT3G43540, AT5G16110, AT2G01580, OFP17, AT3G58200, TET8, AT5G24460, AT2G28030, AT1G17410, SDG37, UBP1, CYP84A4, AT1G04660, ANK, AT3G32180, LecRK-I.9, AT5G07650, AIL7, AT2G10020, PYL10, AT5G26320, AT1G62510,
MAP70-5, AT4G10603, NF-YA8, AT4G03965, AT5G62440, DIN11, AT5G56440, GulLO6, ckl4, AT3G59350, AT2G27730, NAC007, QUA3, AT1G16270, GSTF5, AT4G05071, AT5G42405, AT2G17920, TLP9, GT13, RPL15, GGT1, AT2G46220, AT4G19460, HMT3,
AT1G27050, CAD9, BGLU8, DRP3B, AT4G36590, C2, NAC102, AT4G14165, AT5G63250, SDG20, NAC13, MT1B, AT4G29030, AT1G66173, AT1G53210, AT5G03060, DSEL, AT1G22067, AT3G59580, GSTU19, SQE2, APL2, AT2G27780, AT1G76110, AT5G17340,
AT5G07330, AT3G25990, AT2G26790, AT4G30770, AT1G45234, PMAT1, AT4G05250, PORA, AT4G01516, GDAP1, LAF1, AT5G13825, AT2G22941, AT5G19050, AT4G16330, AT5G18310, AVP1, GLX2-1, AT3G21950, CYP96A8, AT2G22145, AT3G02650, AT1G14518, REN1, AT5G25000,
AT3G06150, AT5G50310, AT4G03113, AT1G76210, KNU, AT5G38590, SNRK2.5, AT1G36730, AT3G07270, AT4G23610, RD21A, AT3G28850, AT1G72820, GMI1, AT4G20230, AT2G04910, RMA1, AT1G01490, AT2G26360, RAP2.6, NUDT11, AT3G13404, AT3G14240, GAD5, VLN2,
AT3G04270, VPS28-2, AT3G03776, GL2, AT1G53200, AT4G01090, VIIIA, AT1G51900, AT3G43432, AT3G58030, SNAP33, ATL15, AT2G40910, AT5G23480, CID9, AT1G61540, AT5G13970, ABCC11, AT1G79060, AT1G70160, AT1G50050, KUP9, AT1G16950, PUB23, AT5G50450,
MSH7, AT4G17860, AT4G09587, AT2G14700, AT3G50300, AT2G07200, AT3G27550, PUB8, SARK, AT5G27410, AT3G20230, AT3G56410, MGL, AT2G16190, AT2G05320, AT4G38150, AT4G13575, PUT4, AT1G67680, AT5G66860, AT4G30150, AT2G19780, UK/UPRT1, AT4G11030, SPX1,
AT5G24130, AT2G37020, AT3G26561, ABCB2, ENT1, AT2G35250, AO1, AT1G31760, AT5G18900, GILP, AT5G08200, AT3G59480, ISA3, AT1G74470, AT1G21000, AT5G65910, GSA2, AT3G53810, MIR404, AT1G56050, AT3G46070, AT3G19910, DIS1, AT5G15510, AT2G22890,
AT1G65000, AT4G23720, AT5G53110, PRP40A, CP29, AT1G51320, AT5G64110, AT1G32670, AT5G22280, AT4G21215, AT3G50020, AT3G47341, AT4G33120, GGT4, AT1G73480, AT2G46375, AT1G06645, ATPUP13, AT5G12320, AT5G65040, AT5G02640, AT3G15450, AT2G35140, AT5G09710, KCO6,
SESA1, RD20, PEX13, AT2G05270, AT3G55430, AT2G42170, AT2G30050, AT4G03740, AT1G04140, NDP1, AT1G20970, AT1G66420, CLE7, AT4G19750, CYP76C1, ATG8B, MAF3, PPD1, AT4G30680, AT2G29970, PRR5, EDA36, AT3G62010, AT2G39170, AT3G26747,
TH8, HINT3, AT4G18975, EXL5, AT1G65900, AT5G53330, SESA5, SS2, AT2G37070, TBL12, CYP98A3, AT3G53668, NARA5, AT5G35375, TPS7, ADA2B, FVE, AT3G07750, AGL62, ATS2, AT1G10150, AT5G38130, AT5G13210, AT2G03280, LP1,
AT3G58320, AT1G62290, AT3G48420, AT1G56040, AT5G14900, CDA1, AT3G19200, AT1G65907, Lhca6, AT4G12500, ZW18, AT2G36500, AT4G17240, AT1G66345, AT4G08406, AT1G16080, AT1G21580, AT5G02000, AT1G79640, EPR1, LDL2, AT5G63500, HDT4, HTA7, PKS4,
AT3G06840, AT3G53365, AT1G60060, AT1G27260, Tic22-III, MAPKKK21, AT2G28680, AT1G49980, PMP22, MLP329, HMGB3, AT1G76185, CRY1, PLAT3, AT3G13040, AXR3, AT5G49152, STI, AT5G53540, AT2G03460, YUC6, AT5G54320, MEE56, AT1G53163, RTFL14,
AT4G12850, PR4, AT5G21222, emb1138, LCR35, RLM1, AT3G14595, AT1G78030, AT4G11900, AT5G10120, AT1G30670, SNOR37-2, MYB2, AT2G15590, BGAL7, AT1G26815, CRB, ARLA1C, AT4G14260, AT4G14358, AT2G43535, AT5G04070, AT3G53770, AT2G47320, AT1G20800,
AT4G10030, AT5G41750, TPS04, PTF1, NdhL, AT1G69610, AT3G09960, AT1G70782, PD1, XEG113, RBL, MIR869, VGDH2, XTH30, GLR2.4, AT3G49610, AT1G28710, TS1, AT1G28750, AT3G33530, ATPK7, AT5G04250, AT3G50695, CIPK17, AT4G27130,
AT5G06670, UMAMIT40, AT1G11572, AT3G62550, AT3G07340, AT5G49600, AT5G26850, AGL85, AT1G17850, AT5G45973, SKU5, SPA2, CRK16, AT4G32480, AT3G50730, AT2G12405, AT1G47380, AT4G32470, DHNAT1, RL2, AT1G22651, WNK10, QRT1, PFA-DSP3, CYP71B12,
WRKY51, AT2G34185, ERD15, AT4G27930, AT1G65990, AT1G51230, AT3G53775, ENODL6, BGAL8, NYE1, AT3G13226, AT2G20921, AT5G60260, MCM3, AT3G04220, AT3G53370, AT1G33600, AT5G51795, AT3G17350, MIR447a, AT1G47730, PAPS3, NAC044, XRCC4, AT1G15940,
AT5G06865, AT4G36510, AT5G52130, AT4G12980, AT3G60370, AT4G02220, NF-YA9, ABCI12, AT5G28150, AT4G35750, AT5G17650, AT1G67480, AT4G35150, NRAMP3, AT1G17860, AT5G46680, AT1G11670, AT5G16860, KINESIN-12B, AT5G63520, AtIPCS1, ATG8F, EXO70E1, BT2, AGL61,
AT1G69650, AT5G11700, ECR1, RKF3, WPP3, AT5G60460, MYB27, AT2G15560, MAP70-1, SUC9, AT1G13010, CYP90D1, NIT1, CAT1, AT3G06470, AT2G20010, AT5G64820, AT5G04780, AT2G27710, AT5G65370, ICK1, RPL21C, AT3G19360, AT1G35180, AT1G28980,
CYP81F2, IAR1, AT1G69860, AT1G33290, AT1G15650, MYB20, AT1G57710, AT5G14130, AT3G28040, AT2G38480, AT5G42370, emb2746, AT5G27770, LSM1A, CLS, MAX2, AT5G16240, AT2G21530, PP2-B1, GSL8, AT5G27530, ALY4, ALY2, AT3G20557, BCP1,
AT5G47460, AT5G50345, AT5G64880, AT1G05550, AT1G73610, AT4G03030, AT5G52780, AT3G09863, AT3G15960, AT4G08670, MEE34, TCL2, AT4G30010, AT1G13485, SUVR5, AT5G19190, AT2G23230, AT1G21560, AT4G16630, AT1G31270, AT1G24130, AT4G09530, AT2G43320, AT1G77100, AT4G08949,
AT2G18540, THY-1, AT1G55260, AT5G44410, AT3G49330, AT3G11580, AT5G11000, CYP705A32, ACAT2, LINC1, AT4G11000, PUCHI, AT5G51680, AT4G15450, EXPA11, AT1G76728, PBD1, AT5G27400, AT1G64490, AT3G45670, AT1G61460, ACHT4, APA1, ALA1, AT1G53633,
AT5G35370, SDG29, HAP6, AT5G19590, TAS1B, AT2G34315, AT1G29640, RIN4, AT1G78740, AT5G29624, XRN3, AT5G14105, TCL1, AT5G07430, AtPOT1a, AT4G06583, AT1G60913, AT3G57950, AT5G46550, AT5G46770, AT2G16340, AT5G21030, WRKY30, AT3G13435, AT3G17770,
AT3G58440, AT2G03330, AT2G07170, FLA10, AT1G34220, AT4G31265, PDE312, AT2G40008, AT5G52815, AT3G20362, AT3G52790, SDE5, EB1a, SHM4, SIGF, AT2G21350, FKBP12, AT2G31218, AT4G08460, GA20OX4, OXP1, mtHsc70-1, AT2G16980, AT5G35480, SNRK2.1,
AT1G14240, AT3G15440, AT2G35080, AT3G28560, ERF73, AT4G08530, RIK, AT4G39195, WRKY35, AT1G15600, AT3G07380, AT3G28310, AT1G14940, ZF2, MIR399f, AT5G63740, UTR1, TZP, AT1G36992, AT1G13480, AT3G10330, AT1G49650, GSL05, AT2G26200, SDG2,
AT3G30768, LTP2, AT4G38490, ALB1, AT4G17250, AT2G21235, CCL, WRKY13, AT1G07700, MEE51, AT1G50470, AT4G03827, IREG2, CHLI2, AT4G40011, ACA5, CYP77A6, AT5G27790, AT5G11020, AT1G13609, AT3G59180, AT5G15240, MEO, AT5G64380, AT1G61980,
AT3G14140, AT5G51390, PAM1, WRKY14, SPL15, AT3G63090, AT5G59100, AT4G03130, UMAMIT7, AT1G04910, ABCG39, AT3G45410, AT3G29185, AT4G22666, MAPKKK14, AT3G59230, SVP, AAE5, AT5G49120, TMT1, NCED2, AT4G08151, AT2G02590, BUB3.1, GSTU6,
AT4G04957, AT4G28360, AT1G24040, AT5G44400, FBH3, AT2G38840, CYP79F1, AT4G29790, AT4G17453, EMB2785, FUS6, BIN4, AT1G34150, HSP21, AT3G13830, AT5G41690, AT1G53025, AT2G36770, GUN1, TAF5, PMR6, AT1G80640, AT5G06380, AT4G38545, AT3G62360,
AT4G00467, AT5G52355, AT3G19663, GAT1_2.1, AT4G24420, NADK2, AT5G26290, AT1G54420, CPSF100, MPL1, ABCG18, AT5G07850, AT1G78880, AT3G13350, RanBPM, AT3G43270, AT4G17713, AT5G65570, CID3, AT1G54950, AT5G43490, IPP1, DREB1A, AT1G35430, CLE2,
AT5G40620, AT1G79300, PABN1, AT3G50337, AT5G10570, AT2G18840, DRIP2, AT4G39530, AT2G15960, AT3G13672, AT1G71970, AT5G06370, AT4G29120, AT1G58245, AT3G62060, AT1G14780, AT1G30820, AT5G26970, FSD1, APX5, TET14, FUT10, FTRA1, AAT1, AT4G00890,
HTA13, PP2-A3, ROPGEF11, AT2G26810, AT3G17998, PSBQ-2, AT1G27100, AT3G54500, AT2G38790, SDHAF2, AT3G21460, AT1G14315, AT3G24870, AT5G53380, ZFP10, AT5G59130, ABCB14, VHA-A1, EXPA5, NIT4, CJD1, RIP5, AT1G76600, AT4G14272, AT2G17830,
AT1G62010, CRK34, AT5G16500, AT2G21187, AT5G53920, SDC, CYP71A23, AT1G22630, KASI, EHD2, AT5G26146, AT3G09850, ACR8, GT-1, AT1G35630, LFR, AT3G13228, AT2G32500, AT3G58820, AT5G65250, AT4G34810, UMAMIT6, AT3G61210, AT2G14760, PUB43,
SWEET8, AT5G46025, AT4G02550, AT5G50801, GUS1, RIC3, AT2G10965, AT5G44575, GPAT6, mtACP2, NSH3, NPQ6, AT4G19150, AT3G45285, OMT1, GolS10, AT5G56390, AT5G67610, NOI, BTF3, AT5G53710, AT3G29060, CINV2, RAB8C, NAC023,
AT3G24130, AT1G53190, HCF173, AT2G43030, BIP1, AT5G60580, AT4G40070, AT2G31940, AT4G36770, AT2G32885, AT5G04480, AT1G17400, PSAD-1, AT5G37540, AT5G40316, AT4G19980, AT2G39710, AT2G01260, TTG1, MYB117, AT5G46170, AT2G21220, AT3G52670, AT1G69510, PBP1,
BKI1, HSFB4, AT1G03730, AT2G40004, CYP704B1, AT2G20515, ARP9, PSBX, AT5G65120, AT3G07290, AT4G17440, MLO8, TAFII15, AT3G05170, NUDT18, CSLG3, AT2G38570, AT2G21380, BRC1, ELI3-1, AT3G26560, bZIP4, AT3G25640, VIM1, AT3G25790,
RGP4, AT1G32630, PMH2, CAD1, AT1G05450, AT3G29633, AT5G50290, AT3G46270, AT5G10060, CEP1, PIF3, AT5G02140, PnsB5, RH36, ATL9, NACA2, AT5G51845, AT2G20170, AT2G41600, AT3G54210, LBD26, AOC2, AT5G56865, PLP8, AT5G44220,
PSAD-2, AT1G27270, AT3G26460, AT3G28870, NDL1, AT5G41430, AT2G23149, AT3G60420, CPK6, MLO14, LARP6c, AT2G20050, AT1G20910, CAM6, PTAC13, PCK2, AT2G23970, BGLU22, PDIL2-3, GGPS1, LOX2, PANK2, emb1417, SYP72, RL5,
AT2G39920, AT3G63210, ARFB1C, ALAAT2, AT4G05360, AT4G31100, NF-YC10, AT1G13608, AT4G02900, AT1G22110, AT5G42200, AT3G63233, AT1G15810, ASE3, AT3G18450, AT3G11870, AT3G01960, TBL13, CYCD4;2, LEA, CLE16, PP2-B5, AT3G21410, AT4G24200, CAB3,
AT3G13433, AT5G06040, AT1G30710, AT1G10660, IPP2, TRM8, AT1G53640, AT2G11851, BRS1, GA3, XXT5, AT4G24060, AT1G51250, Tic32-IVa, AT1G78850, ProT3, AT2G23440, AT1G10586, NAS1, AT1G12080, AT3G27800, AT5G54890, AT1G26930, AT4G36580, AT1G78890,
LHCB3, MIR398a, AT2G36860, MYB41, AT1G47280, AT2G31370, AT1G56210, AT3G22220, GA20OX1, RGF5, AT2G17630, AT2G20670, DL1, ACS4, AT2G29590, AT3G60080, AT2G32360, AT2G47090, IAA19, AT5G20160, DHDPS2, PSRP3/1, AT5G62650, AT1G21010, AT5G49870,
PUP1, MEE13, QSOX1, AT1G20680, AT4G21920, AT5G26300, AT4G38060, AT3G19615, AT3G13062, AT5G11720, NAI1, AT5G39730, PIA1, AT2G41480, AT3G56920, AT1G69526, AT1G64610, AT3G45490, AT4G15630, AT2G37840, AT2G03000, AT1G72890, MAKR6, PAM68, AT2G38950,
AT3G47080, AT1G61667, AT5G50500, AT2G01755, AT1G52870, AT3G60670, ML4, UGT84A1, CYP38, AT5G47160, AT5G65535, AT1G72430, AT2G44200, AT1G04830, TIP2;2, PDE334, Tudor1, AT5G45220, AT5G16375, UTR5, RCI2A, AT1G29480, AT4G39860, AT3G51320, XXT3,
AT3G11780, AT1G63340, ZML1, AT5G63060, AT1G12805, PSB27, AT5G26130, MAP2A, AT5G42470, AT3G60070, AT4G29548, AT1G68250, AT3G08890, AT2G19050, DIS2, AT1G62210, RGXT1, AT4G04790, AT3G54680, AT3G46300, PSAK, LCR37, AT3G58920, AT1G55680, AT2G27535,
GBF2, AT1G63522, JMJ14, EID1, AT4G24480, AT4G14500, AT5G64400, AT1G29160, AT5G49130, AT5G26250, AT1G78760, AT1G73200, MCCB, ALB3, NUB1, AT4G37440, AT4G23090, AT5G41960, AT1G10380, AGP21, EXPB1, AT1G07985, FLS5, CRR3, AT2G03933,
GALK, AT1G35614, AT4G19590, AT4G16444, AT4G38260, ORG1, ACL5, AT5G14910, AT1G14185, CSLC12, AT4G26870, AT4G29770, AT4G03120, GAMMA CA3, PPOX, AT1G05770, BSK2, AT2G40110, AT3G58260, AT2G43860, AT4G27610, THE1, RR10, RUP1, AT5G64870,
AT4G31460, AT1G59920, RKD1, AT3G46700, AT5G59140, AT1G59535, AT2G19730, DAU2, AT4G10660, AT3G42565, JAL33, AT1G16450, AT5G15740, AT2G04790, AT4G23580, SHL1, AT4G12950, AT4G17940, ACDO1, TED4, AT1G13448, AT2G04570, MYB87, AT1G70270, AT3G15920,
AT3G29255, PGLP2, AT2G35730, AT1G45545, MORF3, AT5G45428, GDU1, RAP, HXK3, cICDH, AT5G44380, AT3G49307, MIR156e, AT3G02290, BIP3, MSI3, ENGase85B, VIP1, UBC8, BGLU16, AT3G13677, AT1G70880, NF-YB3, AT1G09330, BRD4,
AT1G78060, MPK14, AT2G19080, AT4G01920, AGD9, AT3G24516, AT5G53905, CRCK2, AT1G75140, AT1G45207, AT5G57500, AT2G32280, AT3G61389, PHYLLO, SQE6, AGL82, AT1G27300, AT1G45000, AT1G75260, AT2G01600, LCR44, AT3G13662, AT5G39630, ARI8, RAP2.10,
AT3G59120, CYP707A2, AT3G05160, ZCF125, AT1G05562, AUR2, AT3G28715, AT4G04190, AT1G19660, MEE12, AT1G72760, CLE3, FBH1, AT1G69070, AT5G35170, RABH1d, VGDH1, AT4G12410, AAC2, AT1G11125, STY2, DML1, AT5G24480, UBP22, CYP78A6,
SFR2, AT3G55580, AT5G06050, AT1G53610, AT3G47800, AT5G39240, AT1G19397, AT3G50160, AT1G52905, HA4, AT1G34640, AGP9, STP1, AT1G20430, AT3G50350, AT2G44735, AT3G46840, AT1G19740, AT3G60647, DJ1C, AT3G56360, AT5G34780, GP ALPHA 1, AT4G13580, CKX2,
AT1G34575, SCPL11, ATM2, AT5G47610, AGL19, AT5G42490, ZF14, GulLO4, AT1G17620, HVA22E, AT5G22400, ATKDSA2, AT3G15300, CLC-A, XDH2, AT3G01400, AT4G30910, SK12, AT1G17450, HB-2, AT5G23240, AT1G23160, URH2, AT3G19240, AT5G04000,
AT1G52190, PSRP5, NTF2A, AT4G14200, CYP71B16, AT5G06980, AT4G08790, AT5G49710, AT1G59570, ADT2, AT5G46010, BGAL4, BGLU47, KCS16, AT3G23480, AT1G78750, AT3G23310, STY46, MENG, AT5G44530, AT5G12900, AT2G42955, AT4G00234, AT5G10530, BGAL15,
PRA1.F4, AT5G10560, AT1G23390, AT2G33160, IQD22, AT2G38410, LDL3, SWI2, AT3G43710, ACX3, AT5G19315, AT3G63095, AT5G48490, ABCG43, RMA2, AT1G26720, AT3G58795, AT2G35850, AT5G05140, NAC046, AT3G02555, RMA3, AT5G53790, AT1G53550, MEA,
GSTF7, AK-HSDH II, AT1G30475, AT1G02952, MLS, AT1G36922, ZPR1, AT4G16510, RTFL1, LOX3, TFIIB, AT2G43880, AT5G02460, AT1G22065, HB18, AT3G26890, AT2G17880, SBP3, MIR169e, AT3G25597, AT2G37750, AT2G38420, AT1G65342, MTM2, AT5G53592,
NAP, AT4G00985, AT1G63295, AT1G76140, AT5G60270, AT3G05500, FC2, AT4G17350, AT1G27290, TPS9, AT1G61900, AT4G15620, LHCB4.2, GSTF11, UMAMIT23, AT2G22482, MAF1, AT5G17570, AT3G49115, AT3G17845, AT1G49100, ACD1-LIKE, CWINV2, CYP706A5, WOX11,
AT1G42960, AT3G61105, AT3G56880, YAB2, AT1G34010, F3H, PPa4, RAV2, AT1G50060, LIL3:2, AT1G74370, AT4G03140, LEP, LDA, AT2G36970, AT5G37474, AT2G44020, AT5G62080, AT5G22700, AT3G15115, COX6B, AT1G62310, AT2G05310, AT3G52070, CDC27a,
AT1G56500, TLP11, MIR852, AT4G22635, CYP89A3, AT1G52000, AT2G29310, OFP2, PP2-A13, AT3G17800, AT3G23950, KU70, AT3G13120, RNR1, INO80, AT3G09580, AT5G52090, PLC5, AT5G28740, AT5G19570, AT2G15900, AT5G05965, AT4G19800, MEF22, AT4G35670,
UMAMIT35, LACS6, AT3G62070, AT4G31260, AT5G59613, AT1G45163, AT4G30800, AT5G57655, AT3G46080, AT5G63070, RS2Z33, PAP15, IAA29, AT1G32280, AT1G77525, AT4G28780, DL1D, PIRL5, AT4G07950, RUG3, AT2G02490, CSLA14, ILP1, AT3G47580, AT4G15430,
ACR9, ATTPS6, ALN, TLP1, AGO10, AT2G15740, AT5G40945, CYP702A1, AT4G05220, AT1G27110, SIM, AT3G26860, AT2G15880, AT5G51105, BIR1, CUE1, AT5G46930, LCR20, BSK3, AT1G30240, PPCK1, AT2G15770, CIP8, AT2G37435, VAB3,
MAP65-1, MIR859, AT1G05615, AT3G17712, AT1G07750, MYB32, SPC98, AT4G10080, TES, NTT, AT5G06730, PDIL1-3, GH9B15, AT1G68935, AT1G70990, AT1G53790, ECT5, AT3G18170, AT1G35170, LSU1, AT4G19580, AT2G34340, AT3G26610, EIF2, AT3G51171,
AT4G13230, CHLM, AT5G51380, AT4G10170, AT2G32030, RD19, AT2G03040, DEG10, CKS, AT2G44860, HDG3, AT3G52480, EM1, GDPD6, AT3G03000, CAB1, AT1G06890, AT5G10350, AT1G68490, AT5G15220, PPT2, ZFP2, AT3G10116, AT1G33420, DNMT2,
AT2G44430, AT4G33080, AT1G68580, AT3G22730, PIL5, AT1G24250, LCR75, AT5G58390, J8, CLV3, CDS5, AT1G31520, AT5G06490, AT4G33480, AT1G33090, AT1G11230, PEX19-1, AT3G19610, CBF4, SUC1, SHA1, AT1G78450, AT4G10270, AT4G00270, TAT7,
AT4G28775, AT2G46995, AT3G28640, AT1G11090, LAP1, AT3G26511, AT3G14981, AT2G28580, UBC5, AT1G16350, UPL5, AT4G17245, AT1G50575, AT1G54680, HBP5, AT4G26020, MAP18, HYD1, AT4G28430, scpl33, AT4G01328, AT4G36820, COR413-PM1, AT3G55190, AT2G06420,
PNC2, AT5G67510, AT5G18360, SGP2, CHX15, AT1G73920, GSTU28, AT1G67510, AT5G25320, AT3G05755, AT1G63105, AT4G28030, scpl2, RHD4, NADK1, TI1, AT5G04680, AT3G23910, NF-YC4, AT4G22280, AT1G06210, ENDO5, AT5G27290, AT3G05625, AT1G56270,
AT1G24256, AT3G54510, SUVH5, AT3G05685, AT5G09510, AT4G39290, AT3G12910, AT5G54620, AT5G64590, ADF5, AT2G19740, AT5G49690, AT1G76380, RABA6a, AT1G72200, NRPB6B, AT5G22608, SNRK2-8, AT4G15390, AT2G12475, TBL36, AT4G11985, AT5G67488, ELI3-2, SWEET17,
AT4G08360, AT1G64260, AT2G05645, RCA, AT4G17830, GLR2.6, AT2G27160, LON2, AT5G24210, AT1G69825, AT2G14095, AT1G23150, sks5, AT4G14170, TPS13, AT3G23245, AT3G58180, DL1B, AT2G29065, AT3G59110, PGAZAT, FHY1, AT3G15585, AT4G19830, PSB28,
AT3G47910, AT1G27990, XK-1, AT4G14060, AT2G29995, AT4G07515, AT3G62350, RPA2, HMGB6, GOX2, AT4G01670, AT1G03230, AT1G28400, KT1, AT5G57815, AT1G51480, PI4K GAMMA 7, AT3G10430, HT1, AT3G48640, SCRL5, SCPL13, LCR69, RECQL2, AT3G15770,
AT3G53670, BIA1, CPK29, ATGA2OX1, AT4G36808, PER4, AGL20, AT1G03103, DELTA-VPE, RLP9, PFT1, AT1G07220, AT1G48780, AT1G55152, AT1G15330, AT5G24260, AT1G62780, BPM6, NQR, AT3G48830, AT1G01240, AT2G33930, AT2G04865, AT5G06810, AT3G58240,
AT3G49630, AT5G17850, CEL5, SRT1, AT4G27720, HAK5, ABIL1, AT4G09462, AT1G28304, RBOHB, REV, DPE1, RALF1, AT2G22030, AT3G18282, AT4G24380, CYP94D2, AT4G11020, AT1G35150, EMB1895, AT3G14170, NINJA, LFY, MIR169h, AT4G25433,
AT5G61280, AT4G11393, UGT73C1, AT2G38870, VFB3, AT2G17305, CDC20.2, DOF4.7, CSN5B, AT1G64880, BBX12, AT4G16146, AT5G63490, AT5G44585, AT3G19895, AT5G05190, GLL22, ASD1, AT4G12090, AT1G60590, PAB7, AT3G20530, AT2G37900, AT5G37200, RR19,
AT2G37530, AT2G12646, AT5G04920, AT4G21770, AT3G07400, AT4G13220, AT1G03100, TGA9, AT5G52901, WIN2, NANA, NIP1;2, AT4G02800, AT2G22070, AT2G03320, AT2G31902, AT3G46600, AT3G05860, ABCG30, AT3G24093, AT5G17630, PSRP4, KELP, AT2G37910, AT1G70040,
AMI1, AT3G22210, AT3G15260, AT4G22217, KLCR1, AT5G35560, RBP1, ALDH2B7, AT4G03370, AT5G06610, AT3G07565, AT3G28990, AT2G25482, AT5G19700, DFD, GONST2, AT3G45580, FBP, AT3G55485, AT1G54775, CYP71B5, AT3G62080, AT3G50150, TBP1, AT3G55550,
AT1G03610, AT1G66940, AT3G07440, AT2G25590, AT1G26916, AT3G25120, PETE1, AT5G55970, ALDH6B2, CK1, AT1G12250, AT4G37432, TRX2, AT5G17090, MYB24, AT1G60070, AT3G26920, LBD27, NADP-ME1, AT3G59070, NRT1.8, AT4G09040, BLH7, AT3G51210, SIZ1,
PTAC6, ATXRCC1, APRR2, AT4G31070, UGT80B1, AT2G18180, AT5G08050, LTP6, AT1G75550, RALFL4, AT2G04750, AT4G25940, AT1G65870, WRKY22, AT1G28990, ESC, AT1G53010, AT5G11325, GDC1, AT3G27555, AT5G52710, AT3G47190, CAT2, AT5G19070, AT3G04640,
CP33, AT5G25754, FAD5, PGSIP8, DHS, AT1G14270, AT5G09445, GAUT10, AT4G26288, NPC5, AT3G51057, CIPK20, AT3G11950, AT5G20225, AT1G43665, CLE10, CYP81F4, AT4G16563, FAD8, AT1G07690, BBX21, AT1G09400, AT5G43520, RALFL3, AT3G14410,
AT3G23700, AT5G19270, AT3G18430, AT3G17560, AT3G29240, RTFL18, AT3G25130, AT1G18830, AT2G37470, AT3G42850, AT1G57600, AT1G68140, AT2G39640, HVA22C, ECI1, ATSTE24, RNS1, AT5G17380, AT3G18700, PEX7, STP14, AT3G46610, PSBQA, SK2, AT1G52820,
AT1G15045, AT3G18350, AT1G62320, AT1G34300, PPC2, MES8, BXL1, AT5G30495, PIRL4, AT3G07070, AT2G27200, CYCP4;3, AT3G42380, AT5G52820, AT4G10596, WRKY18, AT1G47495, AT3G25810, AT5G24610, AT3G11773, XRN2, AT1G34570, HSL1, EMB2761, LETM1,
SNRK2.10, PTR6, GRIK1, AT1G10657, AT1G69630, PLDDELTA, AT3G45540, AT3G23740, AT3G21390, AT1G78830, AT2G24395, AT4G38640, PKT3, AT4G30690, AT5G55800, GATA5, CHL, AT5G03495, PHT4;1, AT5G37040, AT3G58450, APS1, RPL4, AT2G36835, AT3G06390,
AGL38, AT4G05230, AT2G04925, AT5G46060, PUB22, AT1G55475, AT1G21610, WIN1, STIPL1, AT1G36150, APL4, AT1G63530, AT1G66300, AT5G45320, AT2G01810, AT3G11960, AT2G28755, AT1G80130, AT2G33550, G1, AT3G13700, AT1G02620, AT3G48490, AT5G64430, AT5G64250,
AT4G13840, HOS10, GSTZ2, AT1G12310, CBL9, AT1G13605, AT3G10460, AT2G34000, scpl38, IRX9-L, AT3G17850, AT1G05140, SAMTL, PnsB4, AT5G04460, AT3G27180, MIR845b, AT5G61100, LCR30, AT5G35810, AT2G41730, GER3, CA1, AT4G10500, AT2G02400,
AT1G35190, AT3G14360, RIE1, SEN1, AT1G17545, AT2G10970, AT3G22421, CNGC14, AOP3, AT3G16120, PLP4, RPL5B, AT2G24670, SWEET6, AT1G10640, IWS2, AT3G10200, MEF21, AT5G23380, CRS1, CYCA3;1, AT1G29730, AT1G52070, AT4G01335, NF-YA10,
AT3G55540, EXO70G2, MIR774a, AT4G23470, AT5G26110, PHF1, AT3G30456, AT3G06330, HXK1, AT4G23860, AT3G55020, AGP24, AT4G18950, HYR1, AT5G43066, E1 ALPHA, AT5G50360, AT3G27930, AT1G49290, AT1G79120, WOX7, EMB2775, AT4G27290, BBX15, AT5G19473,
SBTI1.1, PDLP8, AT2G18330, ATCHR12, AIR9, AT3G03990, AT2G30740, THFS, AT1G14950, AT1G63860, AT1G54260, EMB3113, SMP1, NAC088, AT1G21550, AT3G10405, AT5G08400, TPP2, PSBTN, Lhca5, AT2G26780, AT2G10920, AT3G51250, AT5G49780, AT1G19070,
AT3G16220, AT2G05330, AT5G47390, LBD41, LHCA1, AT2G42240, AT3G45673, XTH7, AT5G25360, scpl47, AT5G35695, WRKY65, IOS1, AT3G20395, AT2G38600, AT4G18425, AT5G48775, DIN2, AT5G19970, AT3G07670, BAM1, AT1G32090, AT2G20350, AT5G38090, AT4G02300,
YUC5, GATA1, AT5G46040, iqd2, AT1G06440, NAC006, AT4G09012, AT1G54440, AT2G36916, SEX1, UMAMIT41, SDIR1, AT1G50270, AT5G06770, AT4G05240, AT5G44940, AT4G35730, AR781, AT5G06440, PP2-A12, AT1G75590, XIH, AT3G11395, TBL41, AT1G04470,
AT1G63810, AT3G23880, OCT4, CYP79A2, AT1G48200, AT5G63087, ATTRX4, PSD2, BETA-OHASE 1, AT3G16680, YLS8, SKIP1, AT1G06980, PDH-E1 BETA, MEKK3, AT5G10650, AT3G24542, AT5G59960, SCPL34, AT1G49210, AT3G07310, LCR59, RPL12-B, RTFL11, AT3G58690,
AT1G66460, XPL1, AT5G18420, AT3G45248, AT4G05080, ADT5, DCP1, YAB3, AT4G05350, AT5G24490, FIB, AT2G03630, DEG3, AT5G06740, AT2G30600, AT5G55690, IBR3, CYP78A8, AT5G57770, AT1G24050, ATRER1C1, AT5G65205, AT5G56400, AT1G17030, AT2G13450,
AT5G63480, AT5G27950, AT4G05590, AT4G36790, AT5G24206, AT3G49930, AT5G59650, UNE1, AT5G05420, AT4G22753, CSLA02, AT3G47840, AT2G45180, AT4G33660, AT4G13263, ATG18B, AT3G28260, AT2G02700, KICP-02, AT3G61571, FUR1, CYP71, AT3G59830, AT4G19200, RHS18,
AT3G21600, AT5G13980, SAMC2, AT2G05160, AT1G20132, AT5G56100, AT1G36675, NCED9, AT3G61900, AT3G25660, PGLCT, AT1G70030, MIR163, ABF1, AT4G21780, AT1G08350, AT2G24696, AT1G77020, AT4G12840, AT5G46871, QUA1, AT2G15360, AT4G18900, LOV1, AT1G32970,
AT1G78265, pde191, AT4G10160, AT3G49650, AT1G34340, AT4G29654, ZIP8, VLN1, AT1G15400, SBH1, NUDT17, ckl10, AT5G16900, GHS1, CIPK16, AT2G32275, AT4G27885, AT1G28120, scpl41, CSY2, HVA22G, AT2G16900, AT3G28880, AT5G14480, AT2G37140,
AT4G39040, CS26, CID11, AT4G30450, AT1G14200, EDA21, HSI2, AT2G21580, AT1G21722, AT1G52710, AT5G65480, AT4G33940, AT1G48010, AT2G27950, WTF1, CLE11, GXM3, KAT5, CDKB1;2, ULP1D, AT4G28990, BT5, AT5G65533, LIN2, AT4G12060,
AT3G50674, PPL1, NF-YC1, AT3G26760, CYP71B35, AT5G18740, AT2G12900, GID1B, AT2G37035, AT5G44660, CKI1, OGG1, ERF38, PAP11, EMB3105, CHX9, AT1G33440, AT1G30890, AT1G74929, PnsL1, AT4G28080, AT4G03038, LHCB2.1, RCAR3, AT3G56480,
AT5G57181, SKOR, AT2G23020, SULTR3;5, AT4G37510, TOP1ALPHA, AT1G06420, RABG3E, AT3G28956, LYK5, AT3G07273, AT1G44180, AT5G19300, AT4G22840, AT3G62528, AT1G15800, AT5G02710, AT4G11190, CYCP4;1, AT3G10815, AT3G43750, FTSH11, ERF1-3, AT2G45670, CLE12,
AT1G69485, AT5G53780, AT5G42910, AT4G13440, AT1G28530, AT1G52220, AT1G30740, AT3G28710, AT3G26800, AT3G44713, AT4G32265, AT3G60910, RCE1, AT1G22890, AT1G12470, CAM4, GLY2, AT1G25230, FPS1, IVD, FRO6, AT5G62760, AT5G27220, AT3G09035, AT2G33640,
SCRL6, ACX2, RECA1, AT3G53190, AT2G29654, RALFL30, AT5G48412, AT4G26240, AT3G17550, NAC089, AT5G45350, AT2G29340, CAT3, AGO2, RID3, AT2G11522, AT5G63220, AT3G43850, AT3G43170, AT1G12990, PRPL35, AT5G53320, ATL4H, SUV2, AT2G22120,
AT2G41610, AT2G36320, MEB1, ACP4, AT4G23110, AT1G05320, AT2G41790, RDM4, RABH1e, AT5G59616, AT2G18940, AT5G62460, PAR2, CID6, AT3G06980, AT4G26555, TIM9, AT1G28260, AT5G49840, AT4G26365, AT3G01190, BSK7, AT4G32790, AT5G58330, MIR391,
AT1G64355, CIL, PLA2-BETA, AT5G67050, GH9B16, AT3G12290, AT3G15290, TUA5, MIR399c, AT2G01560, PYRD, AT1G08580, AT1G78882, AT5G27750, AT5G39890, SUC8, BGLU44, NiaP, AT3G55840, AT5G09711, AT1G26900, HB16, AT5G44565, AT1G71866, IRX3,
PAP3, AT3G52680, AT3G13840, RFI2, ROP2, TLP7, MIR156f, AT1G26771, AT3G33528, UGT78D2, AT5G62576, AT2G04220, AT1G12960, PUB39, AT5G24570, AT1G21695, AFB5, SUVH2, PAP25, MIR397a, AT4G32350, SKIP5, AT3G45570, AT5G50060, AT2G31410,
AT4G26488, AT4G13990, AT3G01660, AT3G61520, ECT4, AT1G13607, AT1G52560, AT4G26350, AT2G46550, AT2G37520, CPK27, NEK2, AT3G23510, TTN5, AT1G77220, AT1G10580, AT5G47590, AT3G26720, AT5G65207, NAC052, AT1G68568, CYP82C2, AT3G51150, UMAMIT47, AT1G04480,
AT3G60710, AT2G48090, AT1G02380, AT2G02960, AT3G50120, AT5G14940, AT2G45020, AT2G30530, AT5G62750, AT3G18420, AT5G40570, HIPL2, AT1G63010, AT2G38640, CPUORF47, AT5G65015, UGD1, EBF2, EXO, APS4, AT3G05741, AT2G33940, FAS2, AT1G14930, AT1G19000,
PHT1;9, AT5G49525, AT4G01330, AT4G04980, AT3G23160, AT3G03040, SUVH9, AT3G14185, ABA1, PAP1, AT2G36600, AT5G04160, SAR1, AT5G07670, PDK, AT5G65900, NAC061, AT4G40065, AT4G21620, AT5G17390, ZIF1, AT1G50410, AT4G14905, AT1G20490, AT5G35610,
HPY2, AT4G29420, BAT1, AT5G16890, AT5G24430, AT1G14230, PGL5, AT3G01750, AT5G62350, HEMC, AT3G19235, AT3G49070, TAR1, WRKY75, AT2G35680, YAK1, KCS5, ADG1, SBT3.5, AT2G42835, AT2G18070, AT5G08510, AT1G63560, AT1G55980, BGLU36,
AT5G51880, AT5G08505, AT5G66440, AT1G72060, AT5G10690, AT5G44306, AT3G16210, FIB2, AT5G03830, AT4G08160, AT1G57850, AT3G45760, AT1G78720, AT2G04480, AT3G57020, DEG14, AT3G56230, BON3, AT3G52565, AT1G04360, AT3G07660, AT4G08630, AT3G05150, HIPP21, AT5G66590,
AT4G12530, AT1G56418, MEF14, CGL1, AT4G35110, AT3G19920, AT5G07842, AT1G26580, SWEET2, GLYI4, AT1G36920, TTL3, CRLK1, AT4G03830, AT5G58510, CYP89A6, AT4G38370, ATG2, AT3G46260, ROXY2, AT1G47680, LCR21, AT4G33666, AT5G03820, AT4G22660,
OFP9, AT1G70430, BCE2

Family: MYBrelated
Product: myb-like transcription factor family protein
GEO sample: GSM1925519
